Cell type: Splat_392, allen brain
Species: Homo sapiens
Database: Human Reference Atlas ASCT+B tables
Located in: gray matter of forebrain
Organ: allen brain
References: Siletti, Kimberly et al. 2022. "Transcriptomic diversity of cell types across the adult human brain." bioRxiv. https://doi.org/10.1101/2022.10.12.511898; https://doi.org/10.1101/2022.10.12.511898

Gene markers (2):
FGF10, LHX6
